SNARE complex
Saccharomyces cerevisiae S288C, Gene Ontology annotations

A protein complex involved in membrane fusion; a stable ternary complex consisting of a four-helix bundle, usually formed from one R-SNARE and three Q-SNAREs with an ionic layer sandwiched between hydrophobic layers. One well-characterized example is the neuronal SNARE complex formed of synaptobrevin 2, syntaxin 1a, and SNAP-25.

Identifier: GO:0031201
Parent terms: is a membrane protein complex; part of cytoplasm
Aspect: cellular component
Evidence codes: IBA biological aspect of ancestor; IDA direct assay; IEA electronic annotation; IMP mutant phenotype; IPI physical interaction; NAS non-traceable author statement

Genes annotated directly (27):
- BET1 (Bet1p): part of, IDA PMID:11001058; IPI PMID:11001058
- BOS1 (Bos1p): part of, IDA PMID:11001058; IPI PMID:11001058; IBA
- GOS1 (Gos1p): part of, IDA PMID:11959998; IPI PMID:11959998; IBA
- MSO1 (Mso1p): part of, IDA PMID:16087665
- NYV1 (Nyv1p): part of, IDA PMID:11001046; IPI PMID:17502611; IDA PMID:9425154; IBA; 1 more
- PEP12 (SNAP receptor PEP12): part of, NAS PMID:12453154; IBA
- SEC17 (alpha-soluble NSF attachment protein SEC17): part of, IPI with TLG1 PMID:10397773; IPI with VTI1 PMID:10397773; IPI with TLG2 PMID:10397773
- SEC20 (Sec20p): part of, IDA PMID:12853481; IDA PMID:12893879; IPI PMID:20005805; IDA PMID:9214619; 1 more
- SEC22 (SNAP receptor SEC22): part of, IDA PMID:11001058; IPI PMID:11001058; IPI PMID:20005805; IBA; 1 more
- SEC9 (Sec9p): part of, IMP PMID:10048921; IDA PMID:11001046; IPI PMID:11001046; IPI PMID:28112172; 3 more
- SED5 (t-SNARE syntaxin): part of, IDA PMID:11001058; IPI PMID:11001058; IDA PMID:11959998; IPI PMID:11959998; 1 more
- SFT1 (Sft1p): part of, IDA PMID:11959998; IPI PMID:11959998
- SNC1 (SNAP receptor SNC1): part of, IMP PMID:10048921; IDA PMID:11001046; IPI PMID:11739407; NAS PMID:12453154; 4 more
- SNC2 (SNAP receptor SNC2): part of, IPI PMID:11001046; IPI PMID:11739407; NAS PMID:12453154; IPI PMID:19064671; 5 more
- SPO20 (Spo20p): part of, IDA PMID:10924463; IPI PMID:19064671; IBA
- SSO1 (syntaxin): part of, IMP PMID:10048921; IDA PMID:11001046; IPI PMID:11001046; IPI PMID:19064671; 4 more
- SSO2 (syntaxin): part of, IPI PMID:28112172; IBA; IEA
- SYN8 (syntaxin): part of, NAS PMID:12453154; IBA
- TLG1 (Tlg1p): part of, IPI with SEC17 PMID:10397773; IPI with VPS45 PMID:10397773; IPI with VTI1 PMID:10397773; IPI with TLG2 PMID:10397773; 3 more
- TLG2 (t-SNARE syntaxin TLG2): part of, IPI with SEC17 PMID:10397773; IPI with TLG1 PMID:10397773; IPI with VTI1 PMID:10397773; IPI PMID:11739407; 1 more
- UFE1 (Ufe1p): part of, IPI PMID:20005805; IDA PMID:9214619; IBA
- USE1 (SNAP receptor USE1): part of, IDA PMID:12853481; IPI PMID:20005805; IBA
- VAM3 (SNAP receptor VAM3): part of, IPI PMID:17502611; NAS PMID:30097515; IDA PMID:9425154; IBA
- VAM7 (Vam7p): part of, IPI PMID:17502611; NAS PMID:30097515; IMP PMID:9628864; IPI with VAM3 PMID:9628864; 1 more
- VPS45 (Vps45p): part of, IPI with TLG1 PMID:10397773; IEA
- VTI1 (v-SNARE protein VTI1): part of, IPI with SEC17 PMID:10397773; IPI with TLG1 PMID:10397773; IPI with TLG2 PMID:10397773; IPI PMID:11739407; 5 more
- YKT6 (palmitoyltransferase YKT6): part of, IDA PMID:11959998; IPI PMID:11959998; NAS PMID:12453154; NAS PMID:30097515; 2 more
